Phenotype: enlarged testis
Species: Mus musculus
Database: Mouse Genome Informatics, Mammalian Phenotype annotations of single-gene genotypes
Description: increased size of the male reproductive glands
Identifier: MP:0001148
Synonyms: enlarged didymus; enlarged male gonad; enlarged testes; enlarged testicles; increased testis size; macroorchidism
Parent terms: is a abnormal testis size
Child terms with annotated genes: testicular hyperplasia (1); increased testis weight (22)

Genes whose perturbation gives this phenotype (80):
- Adamts12 (ADAM metallopeptidase with thrombospondin type 1 motif 12): Adamts12<em1(IMPC)Mbp>/Adamts12<em1(IMPC)Mbp>
- Adgrg2 (adhesion G protein-coupled receptor G2): Adgrg2<tm1Bend>/Y PMID:15367682
- Apbb1ip (amyloid beta precursor protein binding family B member 1 interacting protein): Apbb1ip<em1(IMPC)Ccpcz>/Apbb1ip<em1(IMPC)Ccpcz>
- Aqp8 (aquaporin 8): Aqp8<tm1Ask>/Aqp8<tm1Ask> PMID:15647389
- Atg14 (autophagy related 14): Atg14<em1(IMPC)Mbp>/Atg14<+>
- Atp1b1 (ATPase, Na+/K+ transporting, beta 1 polypeptide): Atp1b1<em1(IMPC)Mbp>/Atp1b1<+>
- Bag5 (BCL2-associated athanogene 5): Bag5<em1(IMPC)Mbp>/Bag5<em1(IMPC)Mbp>
- C1qtnf12 (C1q and tumor necrosis factor related 12): C1qtnf12<em1(IMPC)Mbp>/C1qtnf12<em1(IMPC)Mbp>
- Cacna1g (calcium channel, voltage-dependent, T type, alpha 1G subunit): Cacna1g<em1(IMPC)Mbp>/Cacna1g<em1(IMPC)Mbp>
- Camk4 (calcium/calmodulin-dependent protein kinase IV): Camk4<em1(IMPC)Ccpcz>/Camk4<em1(IMPC)Ccpcz>
- Casp2 (caspase 2): Casp2<em1(IMPC)Mbp>/Casp2<em1(IMPC)Mbp>
- Cdkn1b (cyclin dependent kinase inhibitor 1B): Cdkn1b<tm1Kin>/Cdkn1b<tm1Kin> PMID:8646779
- Cdkn2c (cyclin dependent kinase inhibitor 2C): Cdkn2c<tm1Bbd>/Cdkn2c<tm1Bbd> PMID:11287627
- Celsr1 (cadherin, EGF LAG seven-pass G-type receptor 1): Celsr1<em1(IMPC)Mbp>/Celsr1<+>
- Chchd2 (coiled-coil-helix-coiled-coil-helix domain containing 2): Chchd2<em1(IMPC)Mbp>/Chchd2<em1(IMPC)Mbp>
- Cxcr4 (C-X-C motif chemokine receptor 4): Cxcr4<em1(IMPC)Mbp>/Cxcr4<+>
- Drgx (dorsal root ganglia homeobox): Drgx<em1(IMPC)Mbp>/Drgx<+>
- Efcab5 (EF-hand calcium binding domain 5): Efcab5<em1(IMPC)Mbp>/Efcab5<em1(IMPC)Mbp>
- Emsy (EMSY, BRCA2-interacting transcriptional repressor): Emsy<em1(IMPC)Ccpcz>/Emsy<+>
- Fa2h (fatty acid 2-hydroxylase): Fa2h<em1(IMPC)Mbp>/Fa2h<em1(IMPC)Mbp>
- Fah (fumarylacetoacetate hydrolase): Fah<em1(IMPC)Mbp>/Fah<+>
- Fam167a (family with sequence similarity 167, member A): Fam167a<em1(IMPC)Ccpcz>/Fam167a<em1(IMPC)Ccpcz>
- Fbxl3 (F-box and leucine-rich repeat protein 3): Fbxl3<em1(IMPC)Ccpcz>/Fbxl3<em1(IMPC)Ccpcz>
- Fmr1 (fragile X messenger ribonucleoprotein 1): Fmr1<tm1.2Cidz>/Y PMID:16257225; Fmr1<tm1Cgr>/Y PMID:8033209; Fmr1<tm1Cgr>/Y PMID:8844056
- Fstl3 (follistatin-like 3): Fstl3<tm1.1(KOMP)Vlcg>/Fstl3<tm1.1(KOMP)Vlcg>
- Gabrg2 (gamma-aminobutyric acid type A receptor, subunit gamma 2): Gabrg2<em1(IMPC)Mbp>/Gabrg2<+>
- Gna15 (guanine nucleotide binding protein, alpha 15): Gna15<em1(IMPC)Mbp>/Gna15<em1(IMPC)Mbp>
- Il21 (interleukin 21): Il21<tm1.1(KOMP)Mbp>/Il21<tm1.1(KOMP)Mbp>
- Il25 (interleukin 25): Il25<em1(IMPC)Mbp>/Il25<em1(IMPC)Mbp>
- Il9 (interleukin 9): Il9<em1(IMPC)Mbp>/Il9<em1(IMPC)Mbp>
- Inha (inhibin alpha): Inha<tm1Bay>/Inha<tm1Bay> PMID:1448148
- Kansl1l (KAT8 regulatory NSL complex subunit 1-like): Kansl1l<tm1b(EUCOMM)Wtsi>/Kansl1l<tm1b(EUCOMM)Wtsi>
- Katna1 (katanin p60 (ATPase-containing) subunit A1): Katna1<em1(IMPC)Rbrc>/Katna1<+>
- Kcnab3 (potassium voltage-gated channel, shaker-related subfamily, beta member 3): Kcnab3<tm1.1(KOMP)Vlcg>/Kcnab3<tm1.1(KOMP)Vlcg>
- Kcnh8 (potassium voltage-gated channel, subfamily H (eag-related), member 8): Kcnh8<em1(IMPC)Mbp>/Kcnh8<em1(IMPC)Mbp>
- Kcnn4 (potassium intermediate/small conductance calcium-activated channel, subfamily N, member 4): Kcnn4<em1(IMPC)Ccpcz>/Kcnn4<em1(IMPC)Ccpcz>
- Kdm4d (lysine (K)-specific demethylase 4D): Kdm4d<tm1Zuk>/Kdm4d<tm1Zuk> PMID:21293030
- Kif13a (kinesin family member 13A): Kif13a<em1(IMPC)Mbp>/Kif13a<em1(IMPC)Mbp>
- Lamp1 (lysosomal-associated membrane protein 1): Lamp1<em1(IMPC)Mbp>/Lamp1<em1(IMPC)Mbp>
- Lamtor1 (late endosomal/lysosomal adaptor, MAPK and MTOR activator 1): Lamtor1<tm1b(KOMP)Wtsi>/Lamtor1<+>
- Lasp1 (LIM and SH3 protein 1): Lasp1<tm1Chew>/Lasp1<tm1Chew> PMID:18483181
- Lgr4 (leucine-rich repeat-containing G protein-coupled receptor 4): Lgr4<Gt(pGT0TMpfs)1Wcs>/Lgr4<Gt(pGT0TMpfs)1Wcs> PMID:15192078
- Map3k9 (mitogen-activated protein kinase kinase kinase 9): Map3k9<em1(IMPC)Mbp>/Map3k9<em1(IMPC)Mbp>
- Mc5r (melanocortin 5 receptor): Mc5r<em1(IMPC)Mbp>/Mc5r<em1(IMPC)Mbp>
- Men1 (multiple endocrine neoplasia 1): Men1<tm1Zqw>/Men1<+> PMID:12819299
- Mfsd2a (MFSD2 lysolipid transporter A, lysophospholipid): Mfsd2a<tm1b(KOMP)Wtsi>/Mfsd2a<+>
- Nf1 (neurofibromin 1): Nf1<Mhdadsk9>/Nf1<+> PMID:30571760
- Nt5e (5' nucleotidase, ecto): Nt5e<em1(IMPC)Mbp>/Nt5e<em1(IMPC)Mbp>
- Or9g4 (olfactory receptor family 9 subfamily G member 4): Or9g4<em1(IMPC)Mbp>/Or9g4<em1(IMPC)Mbp>
- Pabir2 (PABIR family member 2): Pabir2<em1(IMPC)Ccpcz>/Y
- Pdcd7 (programmed cell death 7): Pdcd7<em1(IMPC)Mbp>/Pdcd7<+>
- Pdk2 (pyruvate dehydrogenase kinase, isoenzyme 2): Pdk2<em1(IMPC)Mbp>/Pdk2<em1(IMPC)Mbp>
- Pfkm (phosphofructokinase, muscle): Pfkm<em1(IMPC)Mbp>/Pfkm<+>
- Pi16 (peptidase inhibitor 16): Pi16<em1(IMPC)Mbp>/Pi16<em1(IMPC)Mbp>
- Pign (phosphatidylinositol glycan anchor biosynthesis, class N): Pign<em1(IMPC)Mbp>/Pign<+>
- Pllp (plasma membrane proteolipid): Pllp<tm1(KOMP)Vlcg>/Pllp<tm1(KOMP)Vlcg>
- Plpp6 (phospholipid phosphatase 6): Plpp6<tm1.1(KOMP)Vlcg>/Plpp6<tm1.1(KOMP)Vlcg>
- Plxna4 (plexin A4): Plxna4<em1(IMPC)Mbp>/Plxna4<em1(IMPC)Mbp>
- Pramel1 (PRAME like 1): Pramel1<em1Liuw>/Pramel1<em1Liuw> PMID:37781892
- Prkab1 (protein kinase, AMP-activated, beta 1 non-catalytic subunit): Prkab1<tm1b(KOMP)Wtsi>/Prkab1<+>
- Prl3c1 (prolactin family 3, subfamily c, member 1): Prl3c1<tm1(KOMP)Vlcg>/Prl3c1<tm1(KOMP)Vlcg> PMID:28576872
- Prss55 (serine protease 55): Prss55<em1(IMPC)Ccpcz>/Prss55<em1(IMPC)Ccpcz>
- Rab11fip2 (RAB11 family interacting protein 2 (class I)): Rab11fip2<em1(IMPC)Mbp>/Rab11fip2<em1(IMPC)Mbp>
- Reg3b (regenerating islet-derived 3 beta): Reg3b<em1(IMPC)Mbp>/Reg3b<em1(IMPC)Mbp>
- Rfk (riboflavin kinase): Rfk<em1(IMPC)Mbp>/Rfk<+>
- S100a1 (S100 calcium binding protein A1): S100a1<em1(IMPC)Mbp>/S100a1<em1(IMPC)Mbp>
- Sack1b (scaffolding CK1 anchoring protein B): Fam83b<em1(IMPC)Mbp>/Fam83b<em1(IMPC)Mbp>
- Sack1d (scaffolding CK1 anchoring protein D): Fam83d<em1(IMPC)Ccpcz>/Fam83d<em1(IMPC)Ccpcz>
- Sack1h (scaffolding CK1 anchoring protein H): Fam83h<em2(IMPC)Ccpcz>/Fam83h<+>
- Sall3 (spalt like transcription factor 3): Sall3<tm1.1(KOMP)Mbp>/Sall3<+>
- Slc37a2 (solute carrier family 37 (glycerol-3-phosphate transporter), member 2): Slc37a2<em1(IMPC)Mbp>/Slc37a2<em1(IMPC)Mbp>
- Sptbn1 (spectrin beta, non-erythrocytic 1): Sptbn1<tm1Mish>/Sptbn1<+> PMID:20739274
- Tcf21 (transcription factor 21): Tcf21<em1(IMPC)Mbp>/Tcf21<+>
- Tgds (TDP-glucose 4,6-dehydratase): Tgds<em1(IMPC)Mbp>/Tgds<+>
- Tnfsf8 (tumor necrosis factor (ligand) superfamily, member 8): Tnfsf8<em1(IMPC)Mbp>/Tnfsf8<em1(IMPC)Mbp>
- Tph2 (tryptophan hydroxylase 2): Tph2<em1(IMPC)Mbp>/Tph2<+>
- Trappc1 (trafficking protein particle complex 1): Trappc1<em1(IMPC)Mbp>/Trappc1<+>
- Trex1 (three prime repair exonuclease 1): Trex1<em1(IMPC)Ccpcz>/Trex1<+>
- Trp53inp2 (transformation related protein 53 inducible nuclear protein 2): Trp53inp2<em1(IMPC)Mbp>/Trp53inp2<em1(IMPC)Mbp>
- Zc2hc1c (zinc finger, C2HC-type containing 1C): Zc2hc1c<em1(IMPC)Ccpcz>/Zc2hc1c<em1(IMPC)Ccpcz>

Further genes annotated to more specific terms (17):
- Chst8 (carbohydrate sulfotransferase 8)
- Timp1 (tissue inhibitor of metalloproteinase 1)
- Vdr (vitamin D (1,25-dihydroxyvitamin D3) receptor)
- Plcb1 (phospholipase C, beta 1)
- Tbc1d4 (TBC1 domain family, member 4)
- Slc14a1 (solute carrier family 14 (urea transporter), member 1)
- Slc14a2 (solute carrier family 14 (urea transporter), member 2)
- Safb2 (scaffold attachment factor B2)
- Ids (iduronate 2-sulfatase)
- Dkkl1 (dickkopf-like 1)
- Csf1 (colony stimulating factor 1 (macrophage))
- Nos2 (nitric oxide synthase 2, inducible)
- Gkap1 (G kinase anchoring protein 1)
- Cdkn2a (cyclin dependent kinase inhibitor 2A)
- Gstk1 (glutathione S-transferase kappa 1)
- Lancl1 (LanC (bacterial lantibiotic synthetase component C)-like 1)
- Asmt (acetylserotonin O-methyltransferase)
